Organism: Danio rerio
Source: Gene Ontology annotations
Aspect: biological process
Evidence codes: IBA biological aspect of ancestor

Genes annotated directly (1):
- pir (pirin): involved in, IBA

GO term: monocyte differentiation
The process in which a relatively unspecialized myeloid precursor cell acquires the specialized features of a monocyte.
Identifier: GO:0030224
Synonyms: monocyte cell differentiation
Parent terms: is a myeloid leukocyte differentiation; is a mononuclear cell differentiation
